chemical compound accumulation: normal (1-phosphatidyl-1D-myo-inositol 4,5-bisphosphate)
Saccharomyces cerevisiae S288C, Saccharomyces Genome Database phenotype annotations

Parent terms: is a chemical compound accumulation: normal

Genes whose perturbation gives this phenotype (1):
- LSB6 (1-phosphatidylinositol 4-kinase LSB6): null, classical genetics PMID:12361950; overexpression, classical genetics PMID:12361950
